Compound: PD004746
Species: Homo sapiens
Database: Probes & Drugs

Targets (4):
- PTGS1 (prostaglandin-endoperoxide synthase 1): biochemical pActivity 5.38
- ALOX5 (arachidonate 5-lipoxygenase): biochemical pActivity 7.0
- TTR (transthyretin): biochemical pActivity 5.51
- PTGS2 (prostaglandin-endoperoxide synthase 2): biochemical pActivity 5.38
